# mitochondrial FAD transmembrane transport

Organism: Homo sapiens
Source: Gene Ontology annotations
Aspect: biological process
Evidence codes: IEA electronic annotation; IMP mutant phenotype

The process in which FAD is transported across a mitochondrial membrane, into or out of the mitochondrion.

Genes annotated directly (1):
- SLC25A32 (solute carrier family 25 member 32): involved in, IMP PMID:16165386; IMP PMID:35727412; IEA

Identifier: GO:1990548
Parent terms: is a FAD transmembrane transport
